# PMC11063508__F1

Organism: Homo sapiens
Source: Harmonizome dataset PFOCR Pathway Figure Associations 2024
Set type: pathway
Association: protein-pathway associations extracted from figures in published literature
Measurement: association by literature curation

Schematic diagram of the entire study (Pathway Figure Optical Character Recognition, )

Genes (13):
- ATR (ATR checkpoint kinase)
- CASP3 (caspase 3)
- CCNB1 (cyclin B1)
- CCNE2 (cyclin E2)
- CD4 (CD4 molecule)
- CDK2 (cyclin dependent kinase 2)
- CDK4 (cyclin dependent kinase 4)
- CDKN2A (cyclin dependent kinase inhibitor 2A)
- CYCS (cytochrome c, somatic)
- GTSE1 (G2 and S-phase expressed 1)
- MDM2 (MDM2 proto-oncogene)
- MDM4 (MDM4 regulator of p53)
- PTEN (phosphatase and tensin homolog)

Study: PMC11063508
Link: https://pfocr.wikipathways.org/figures/PMC11063508__F1.html
